Disease: Prieto syndrome
Species: Homo sapiens
Database: GenCC gene-disease validity submissions
Identifier: MONDO:0010667

Genes (1):
- WNK3 (WNK lysine deficient protein kinase 3): moderate (x-linked, G2P) PMID:35678782; strong (x-linked, PanelApp Australia) PMID:35678782
